# Zkscan3 (zinc finger with KRAB and SCAN domains 3)

Organism: Mus musculus
Source: DoRothEA, low-confidence levels D and E
Confidence scale: A (highest, curated) to E (lowest, predicted from motifs or co-expression)

Confidence E, positive mode of regulation (220):
Zbtb14, Zkscan7, Zscan2, Zfp3, Zscan26, Alkbh4, Cd84, Hyls1, Gtf2e1, Maff, Fam217b, Ift70a1, 1700003E16Rik, Phaf1, Cyb561d1, Scyl3, Vangl1, Zfp457, Henmt1, Polr2g, Ift70b, Msl2, Klhl9, Pigb, Mcm9,
Scnm1, Zfp748, Palb2, Lysmd1, Poll, Plpp6, Tmem169, Zfp691, Sufu, Pih1d1, Frat1, Wdcp, Cabp4, Cyren, Wdr5b, Med18, Mthfsd, Zfy2, Dolpp1, Tmem69, Ift70a2, Mrfap1, Rbm45, Zkscan6, Rmi1,
Zfp59, Rnf170, Cmtr2, Wdr53, Vma22, Nfs1, Osgep, Jkampl, Smug1, Slc37a4, Zscan25, Jrk, Cd180, Tefm, Alg1, Zfp661, Aasdh, Zscan12, Dffb, Mettl18, Gmpr2, Spdye4a, Tigd2, LTO1, Mrm2,
Peg12, Mterf1b, Kbtbd6, Mgme1, Tab1, Edrf1, Clk2, Bloc1s3, Glmp, Pex11b, Kdm4a, Fgd2, Bscl2, Csrnp1, Spdye4b, Zfp212, Nagpa, Hps3, Tfap4, Zswim1, Armcx6, Rad51d, Bcdin3d, Cpox, Mppe1,
Ptcd2, P2ry13, Zik1, Bbs10, Nhlrc3, Jkamp, Pdik1l, Zfp953, Mblac2, Traip, Skp2, Zfp759, Zfp174, Etaa1, Dnajc28, Zfp712, Cd4, Glt8d1, 2310057M21Rik, Pdcl, Gimap6, Manba, Aste1, Abhd10, Hars2,
Mterf1a, Fosl2, Zwint, Rwdd3, Zfp64, Zfp729b, Rbm43, Zfp786, Fkbp15, Trim32, Mrps33, Nme6, Zfp850, Thyn1, Tlr6, Cox18, Rfesd, Zfp626, Zfp78, Adap2, Zfp459, Ccdc142, Kbtbd7, Zfp729a, Map10,
Gemin6, Tmem60, Snx15, Zfy1, Ddias, Yae1d1, Mocs3, Zfp607b, Pars2, Fancf, Zfp607a, Hectd3, Zfp623, Zfp646, Iffo1, Zfp180, Zbtb34, Mrps14, Vps33a, Zkscan5, Ing4, Poc5, Ttc9c, Zfp595, Zc3h10,
Zfp94, Rtp4, Zbtb6, Zfp65, Hfe, Faap24, Nrros, Zfp62, Inka1, Kmo, Dbr1, Slf2, Nif3l1, Med9, Fastkd3, Tssk6, Taco1, Brf2, Exo5, Zswim3, Zfp606, Zfp60, Zfp689, Rnf34, Ttc5,
Ehmt2, Zfp738, Zfp558, Pigv, Nsl1, Paqr8, Obi1, Zfp69, Batf2, Oard1, Zbtb39, Zfp112, Zbtb3, Mettl13, Pigm, Tnfaip8l2, Zfp458, Casp2, A130010J15Rik, Tceanc2
